Curated Gene Ontology annotations of one organism
Evidence codes: EXP inferred from experiment

4-hydroxybenzoate decarboxylase activity (molecular function, GO:0018799)
- shdC (Phenolic acid decarboxylase): enables, EXP PMID:7744052

protocatechuate decarboxylase activity (molecular function, GO:0050223)
- P86833 (3,4-dihydroxybenzoate decarboxylase): enables, EXP PMID:8655551
- shdC: enables, EXP PMID:7744052

Organism: Sedimentibacter hydroxybenzoicus
